# positive regulation of cell-substrate adhesion

Organism: Danio rerio
Source: Gene Ontology annotations
Aspect: biological process
Evidence codes: IBA biological aspect of ancestor; ISS sequence or structural similarity

Any process that increases the frequency, rate or extent of cell-substrate adhesion. Cell-substrate adhesion is the attachment of a cell to the underlying substrate via adhesion molecules.

Genes annotated directly (1):
- agr2 (anterior gradient 2): involved in, ISS

Genes annotated directly: involved in, IBA (7):
- ccdc80 (coiled-coil domain containing 80)
- ccdc80l1 (coiled-coil domain containing 80 like 1)
- ccdc80l2 (coiled-coil domain containing 80 like 2)
- ecm2 (extracellular matrix protein 2, female organ and adipocyte specific)
- edil3a (EGF like and discoidin domains 3a)
- edil3b (EGF like and discoidin domains 3b)
- si:dkey-32e6.6 (si:dkey-32e6.6)

Further genes annotated to more specific terms (4):
cfap77, robo4, triobpa, vegfaa

Identifier: GO:0010811
Parent terms: is a regulation of cell-substrate adhesion; is a positive regulation of cell adhesion
Regulates: positively regulates cell-substrate adhesion
Child terms with annotated genes: positive regulation of cell-matrix adhesion (3); positive regulation of substrate adhesion-dependent cell spreading (1)
